Organism: Homo sapiens
Source: Harmonizome dataset Pathway Commons Protein-Protein Interactions
Set type: interacting protein
Association: protein-protein associations from low-throughput or high-throughput protein-protein interaction data
Measurement: association by data aggregation

Genes (610):
GNG13, FRS2, PIP5K1A, CNOT1, FGA, SH2D2A, CACNA1I, NRG2, ANXA1, SLFN5, DGKG, IRS1, BTK, GTF2I, GNB5, CTR9, TMSB4X, PLPP2, GNG10, MYO18A, C1S, SENP3, CBX3, IQGAP3, EEF2,
FGF3, IGDCC4, CDH12, FGFR3, ZNF292, GABBR1, DEFA3, COX6C, STAT2, ARMC2, AGA, MOCOS, VAV1, TSC22D1, C2, YWHAQ, YWHAZ, B2M, H2AC7, CD86, GNGT2, KIT, GSN, H2AC20, ABCC3,
BLNK, EGFR, SLC48A1, KIAA0232, WASF2, TRAT1, AFG3L2, ELN, FN1, NCF4, PSMD2, WDR5, EXOC3, ANXA6, CKAP5, GJC2, GAPDH, DMD, APOC3, SPEF2, NUP160, MYO1C, ITPR3, PARP12, CCT3,
SSR4, MYLK3, RANBP3, HSP90AA1, TTN, SLC25A5, OR2T6, CKAP4, LYZ, SMAP1, COPE, H2BC15, SPTAN1, RPS4Y1, LCK, FGFR1OP2, FGF18, CUX1, PIK3CG, OR3A2, WASF3, FASN, CDC45, MYL1, BLK,
SAFB2, PTGS2, KRT5, IL20RA, DNTT, LAS1L, SOS1, MYL6, IGHG1, DMBT1, DICER1, NDFIP2, DHX16, ERBB4, H2AC19, DPM3, H2BC7, RPL23, FGR, NCKAP1, VPS4A, PFN1, KCNMA1, YES1, KRT9,
RPS27, H2BC13, ACER3, EFTUD2, KRT72, SPTLC1, ITGB5, CAPN5, SFXN1, NPHS1, FGF4, COPA, DES, LYN, HK1, PTPRH, KLB, VAMP8, SACS, CDK5RAP3, ROBO3, APOC1, SRC, C1QC, FGF6,
MOGS, KIF2A, PDE4B, PTGDS, NAT1, FGFR1, LDHAL6A, ITPR2, LDB3, HBA2, RESF1, QDPR, FGF17, MPO, RRBP1, C4B, THRAP3, RPLP0, TXK, GAB2, AOAH, GNG5, RPS5, DDB1, SETX,
AP1G2, RPS19, TP53, PLCG1, RPL19, GSTP1, RPS15A, DNAJA1, PYCR1, CTSB, PDPK1, NLRP1, FGF23, NOMO2, CBLB, ATP5F1A, FARSA, APOA1, NDUFB4, NDRG1, SF3B2, RO60, CALML5, THOC1, POLD1,
TAGLN, DDX47, PRKCQ, VAV2, RPL3, OBSL1, CAMTA1, PRSS3, H2AJ, RPS14, KRT14, EIF2A, MIA2, RPL12, TXNDC2, SLC25A4, FGF1, BCR, PSMD5, H2AC25, IGHG4, TRAPPC11, PIK3R1, CLU, TRAP1,
KRT13, ST13, APOC2, VEGFA, APOA2, RPS8, KITLG, ALB, CABLES1, APRT, FGFR2, KDR, KRT6B, TRIM24, LCP2, HELLS, RPS7, AIFM1, NUP214, MACF1, HLA-E, DDX5, DIAPH1, AP3B1, CKB,
SGO2, PTPN11, SPAST, PLA2G4F, ELANE, HBEGF, RRP1B, TLN2, RYR2, GCN1, YWHAB, PARVA, RANBP2, RPL13, MYL4, CRP, CROT, NDUFS8, HNRNPH3, ACP3, RPS23, PIK3CA, CFD, RYR1, ADRA1B,
HSD17B3, H2BC18, ZMYM2, LTF, WASF1, RFX7, ACSL5, COQ8A, SYK, SHC1, FGF20, COPG2, PRTN3, ANXA2, TIAM1, PDGFRA, GARIN5B, JARID2, KPNA3, NCOA3, FLNC, GNB2, TUBG1, IGLC2, MAGED2,
ATP5PO, PIK3AP1, TF, KLRD1, KRT16, ITGA2, CBL, CAMK2G, C4A, H2AC14, H2AC12, YME1L1, H2BC5, RPS16, UBE3C, DAPP1, LAT, RAPGEFL1, APOL1, TRIM23, CLIC1, NRG3, H2BC9, SAA4, CD80,
HBB, FGF7, ATP2A2, RUNX1, ALDOA, CFH, H2AC13, PIP5K1B, DIS3, SLC9A8, SEC61A1, LDHA, PIK3R2, PEG3, KRT7, NUCLEOLIN, VPS51, GABARAP, NUP107, RPS2, KLRC2, HCK, TREM2, RPL14, GAB1,
STAT1, LDHB, FGF5, FLNB, YWHAE, PDGFA, LAT2, APOA4, DERL1, MUC2, YWHAG, MTHFD2, IGHM, CTSG, GNG8, SELENBP1, ERBB2, AP4E1, GRAP2, F2, CDC37, PNMA2, ERBB3, BTC, GNG12,
C1R, IGHG2, KHSRP, HACD3, ACLY, PYGB, C3, AKT1, CAV1, CST3, H2BC12, FBXO32, F7, FGF2, PIP5K1C, ITPR1, EREG, SLC25A6, SLC6A9, VAV3, NT5C3B, ABCA6, RTKN2, CEP44, MMS19,
MYO1D, SH3KBP1, RLF, SERPINF1, PIK3R3, GNG3, H2AC4, FCGBP, IGLL1, CHKB, CNMD, SF3B3, FYN, C1QA, KL, CCT5, TEC, CYFIP2, CD19, NCK1, OR5H6, PLAG1, KLK3, PCDH1, NCLN,
ARAF, DDX3X, IPO5, GFAP, GRB2, SETDB2, TXN2, CDCP1, RAC1, STAP2, H4C6, KLRK1, ACTG1, ALDH8A1, H2BC3, ABI1, GNB4, RPS3A, NTPCR, TGM4, ACTG2, ERVK-10, PMS2, GNB3, RBM39,
GNG4, PIK3CB, HSPB1, CP, CDK2, DEFA4, FGF9, CD28, RHOA, PHB1, NRG1, EGF, RPS3, DCD, NONO, PIP, PCED1B, AP1M1, HP, RPS20, CEP43, LRRC47, H2AC6, PIK3CD, PAPPA,
RPL10A, PHC3, PFKP, RPL24, MSH5, GNGT1, LBR, TTPAL, PIK3R5, PLCG2, AP2M1, CYFIP1, TUFM, CUTA, CD40LG, MLH1, PGM3, EIF3L, ITIH1, BAIAP2, RAD23B, TPRG1L, ATM, QTRT2, LRRFIP1,
ABHD16A, FGF22, HPX, TTR, CLCA2, TOR1AIP1, LGALS4, ACO2, AXL, CNP, SORBS3, SLC25A11, GNG2, ELP6, PDGFB, RACK1, LTBP4, IGLC6, IRS2, PTPN5, PSMC6, ABI2, ACTA1, H2BC14, PPBP,
SAMHD1, ZNF232, AKT2, SERPIND1, BAZ1B, KRT10, PTCD3, PTP4A2, PDZRN4, SCN5A, AGR2, SERTAD3, OR8D2, UPF1, SLC1A5, SRMS, SMPDL3A, PSMD6, SLC25A13, SH3BP5, AHSG, EEF1G, SCAF1, PF4V1, PRPF6,
GNB1, IGHA1, SLC25A1, RPL23A, ACTR1B, GNG11, NLRC4, PALB2, IGLC1, FAM169A, MYO1B, RPL11, NRG4, SQSTM1, TNS3, PCNA, CAB39L, CFB, PKM, GNG7, ITK, KRT6A, FGF10, MCM3, SPATA31A7,
CPSF6, FGFR4, DEFA1, TUBA1A, SACK1C, ICAM4, SERPING1, LRRK2, HNRNPR, FGF16, NUP133, ABCE1, CRB1, PDGFRB, PIK3R6, SLC25A22, ASS1, BRK1, MAP2K6, TYROBP, EXOC6, RPS11, AKT3, FGF19, ZER1,
FGF8, SLA2, APOE, SLC25A23, KPNA4, AMPD3, MSH2, CNTRL, KRT1, KPNB1

Gene set: IGKC
immunoglobulin kappa constant.  (NCBI Entrez Gene Database, 3514)
Link: http://www.ncbi.nlm.nih.gov/gene/3514
